Organism: Homo sapiens
Source: Harmonizome dataset NURSA Protein-Protein Interactions
Set type: interacting protein
Association: protein-protein associations by co-occurrence of proteins in complexes recovered using IP-MS
Measurement: protein complex by immuno-precipitation followed by mass spectrometry

Genes (3):
- HDAC3 (histone deacetylase 3)
- NCOR2 (nuclear receptor corepressor 2)
- NCOR1 (nuclear receptor corepressor 1)

Gene list: TBL1Y
transducin (beta)-like 1, Y-linked. The protein encoded by this gene has sequence similarity with members of the WD40 repeat-containing protein family. The WD40 group is a large family of proteins, which appear to have a regulatory function. It is believed that the WD40 repeats mediate protein-protein interactions and members of the family are involved in signal transduction, RNA processing, gene regulation, vesicular trafficking, cytoskeletal assembly and may play a role in the control of cytotypic differentiation. This gene is highly similar to TBL1X gene in nucleotide sequence and protein sequence, but the TBL1X gene is located on chromosome X and this gene is on chromosome Y. This gene has three alternatively spliced transcript variants encoding the same protein. [provided by RefSeq, Jul 2008] (NCBI Entrez Gene Database, 90665)
Link: http://www.ncbi.nlm.nih.gov/gene/90665
